Set: GOMF_NADPLUS_NUCLEOSIDASE_ACTIVITY_CYCLIC_ADP_RIBOSE_GENERATING
Species: Mus musculus
Database: MSigDB 2026.2.Mm, GO molecular function
Description: NAD+ nucleosidase activity, cyclic ADP-ribose generating
Exact source: GO:0061809

Members (11):
- Bst1 (bone marrow stromal cell antigen 1)
- Cd38 (CD38 antigen)
- Il18r1 (interleukin 18 receptor 1)
- Il18rap (interleukin 18 receptor accessory protein)
- Il1r1 (interleukin 1 receptor, type I)
- Il1rap (interleukin 1 receptor accessory protein)
- Il1rapl1 (interleukin 1 receptor accessory protein-like 1)
- Il1rapl2 (interleukin 1 receptor accessory protein-like 2)
- Il1rl1 (interleukin 1 receptor-like 1)
- Il1rl2 (interleukin 1 receptor-like 2)
- Sarm1 (sterile alpha and HEAT/Armadillo motif containing 1)
